GO0072546 er membrane protein complex
Homo sapiens, miEAA, miRWalk GO mature

microRNAs (14):
hsa-miR-26b-5p, hsa-miR-192-5p, hsa-miR-215-5p, hsa-miR-185-5p, hsa-let-7b-5p, hsa-miR-484, hsa-miR-125b-5p, hsa-miR-16-5p, hsa-miR-375-3p, hsa-miR-193b-3p, hsa-miR-130b-5p, hsa-miR-760, hsa-miR-23b-3p, hsa-miR-186-5p
